Organism: Mus musculus
Source: miEAA, miRWalk GO mature

microRNAs (6):
- mmu-miR-15a-5p
- mmu-miR-124-3p
- mmu-miR-26a-5p
- mmu-miR-136-5p
- mmu-miR-24-3p
- mmu-miR-181a-5p

microRNA set: GO0021884 forebrain neuron development
